Disease: isolated mitochondrial myopathy
Species: Homo sapiens
Database: Rat Genome Database disease ontology annotations
Description: A mitochondrial myopathy that is characterized by onset of proximal lower limb weakness and exercise intolerance in the first decade of life and that has material basis in heterozygous mutation in the CHCHD10 gene on chromosome 22q11.
Identifier: DOID:0081357
Synonyms: Autosomal dominant mitochondrial myopathy with exercise intolerance; IMMD; MITOCHONDRIAL MYOPATHY, ISOLATED, AUTOSOMAL DOMINANT
Parent terms: is a autosomal dominant disease; is a mitochondrial myopathy
Evidence codes: IAGP association of genotype and phenotype; ISS sequence or structural similarity

Genes annotated directly (2):
- MT-TD (mitochondrially encoded tRNA aspartic acid): IAGP from ClinVar
- CHCHD10 (coiled-coil-helix-coiled-coil-helix domain containing 10): IAGP from ClinVar; IAGP from OMIM; IAGP from ClinVar PMID:17576681; 11 more
